# recycling endosome membrane (GO:0055038)

Organism: Caenorhabditis elegans
Source: WormEnrichr library GO Cellular Component AutoRIF
Set type: genes linked to the term through PubMed papers that mention both

Genes (74):
- rabx-5 (Rab5 GDP/GTP exchange factor)
- par-6 (Partitioning defective protein 6)
- lin-10 (Protein lin-10)
- rho-1 (Ras-like GTP-binding protein rhoA)
- daf-6 (SSD domain-containing protein)
- exc-4 (Chloride intracellular channel exc-4)
- tat-1 (Phospholipid-transporting ATPase tat-1)
- dnpp-1 (Aspartyl aminopeptidase)
- cyp-33E1 (CYtochrome P450 family)
- rme-2 (EGF-like domain-containing protein)
- tbc-2 (PH domain-containing protein)
- eff-1 (Protein kinase domain-containing protein)
- snx-3 (Sorting nexin-3)
- rab-5 (small monomeric GTPase)
- dyn-1 (Dynamin)
- arf-6 (ADP-ribosylation factor 6)
- exoc-8 (Exocyst component Exo84 C-terminal domain-containing protein;PH domain-containing protein)
- sma-6 (Serine/threonine-protein kinase receptor sma-6)
- rab-35 (Ras-related protein Rab-35)
- pssy-1 (Phosphatidylserine synthase)
- apa-2 (AP-2 complex subunit alpha)
- crp-1 (Cdc-42 Related Protein)
- vps-35 (Vacuolar protein sorting-associated protein 35)
- rab-6.2 (Ras-related protein rab-6.2)
- daf-4 (Cell surface receptor daf-4;Serine/threonine-protein kinase receptor;receptor protein serine/threonine kinase)
- vps-11 (Vacuolar protein sorting-associated protein 11 homolog)
- chat-1 (CDC50 family protein chat-1)
- par-5 (14-3-3 domain-containing protein;14-3-3-like protein 1)
- dao-5 (Nucleolar protein dao-5)
- ifb-2 (Intermediate filament protein ifb-2)
- mig-14 (Protein wntless homolog)
- slcr-46.3 (Proton-coupled folate transporter)
- dnc-2 (putative dynactin subunit 2)
- vps-29 (Vacuolar protein sorting-associated protein 29)
- rme-4 (UDENN domain-containing protein)
- snx-1 (PX domain-containing protein)
- rab-7 (Ras-related protein Rab-7a)
- unc-108 (Ras-related protein Rab-2)
- rab-8 (Ras-related protein Rab-8A)
- rab-6.1 (Ras-related protein rab-6.1)
- hpo-30 (Clc-like protein)
- rei-1 (Guanine nucleotide exchange factor rei-1)
- toca-2 (Transducer of Cdc42-dependent actin assembly protein 2 homolog)
- let-413 (PDZ domain-containing protein;Protein Scribble homolog let-413)
- ykt-6 (synaptobrevin family protein)
- T16G12.1 (Putative aminopeptidase-2)
- unc-10 (Rab-3-interacting molecule unc-10)
- erm-1 (Moesin/ezrin/radixin homolog 1)
- ced-10 (Ras-related protein ced-10)
- cdc-42 (Cell division control protein 42 homolog)
- pept-1 (Peptide transporter family 1)
- ehbp-1 (EH domain-binding protein 1)
- hgrs-1 (Hepatocyte growth factor-regulated tyrosine kinase substrate)
- sax-7 (Fibronectin type-III domain-containing protein;Neuroglian)
- rme-1 (Dynamin-type G domain-containing protein)
- toca-1 (Transducer of Cdc42-dependent actin assembly protein 1 homolog)
- rab-10 (Ras-related protein Rab-10)
- che-14 (SSD domain-containing protein)
- pkc-3 (Protein kinase C-like 3)
- wve-1 (WH2 domain-containing protein;Wiskott-Aldrich syndrome protein family member)
- sdpn-1 (SH3 domain-containing protein)
- dma-1 (LRRCT domain-containing protein)
- sec-8 (Exocyst complex component 4)
- unc-26 (Synaptojanin)
- rme-8 (J domain-containing protein)
- gcy-9 (Receptor-type guanylate cyclase gcy-9)
- snb-1 (Synaptobrevin-1)
- pas-7 (Proteasome subunit alpha type-3)
- sqv-8 (Galactosylgalactosylxylosylprotein 3-beta-glucuronosyltransferase sqv-8)
- tgn-38 (Trans-Golgi network integral membrane protein 2)
- lit-1 (Serine/threonine kinase NLK)
- alx-1 (Apoptosis-linked gene 2-interacting protein X 1)
- ajm-1 (Apical junction molecule;Apical junction molecule ajm-1)
- glr-1 (Glutamate receptor 1)
